# CHROMIUM

Organism: Homo sapiens
Source: DSigDB
Evidence: text mining of abstracts

Genes named with it (46):
- ALB (albumin): PMID 22014396, 24096939, 24949945, 24347228, 20166223, 24833279
- APEX1 (apurinic/apyrimidinic endodeoxyribonuclease 1): PMID 24936443, 21858514, 22642904, 24036326, 24036326
- ATP8A2 (ATPase phospholipid transporting 8A2): PMID 24269755, 21839166, 22080200, 21750730, 20851473, 24069873
- CD226 (CD226 molecule): PMID 21240486, 20145206, 22271890, 24769842, 23680234
- CD55 (CD55 molecule (Cromer blood group)): PMID 23574203, 23607630, 21164947, 21567536, 21567536, 22498937
- CD8A (CD8 subunit alpha): PMID 23088112, 20508727, 22895471, 24533050, 20381863
- CFB (complement factor B): PMID 23665682, 25033227, 24718362, 25084914, 23033687, 24245149
- CYLD (CYLD lysine 63 deubiquitinase): PMID 23147715, 20580406, 22201257, 20832170, 24745261, 22677051
- CYREN (cell cycle regulator of NHEJ): PMID 24340843, 24941401, 20702992, 24793890, 22213133, 22926492
- DECR1 (2,4-dienoyl-CoA reductase 1): PMID 20859824, 24861149, 23433773, 21973108, 21033582
- DNER (delta/notch like EGF repeat containing): PMID 23684231, 22197561, 24649682, 20471415, 20004569, 24361798
- FGD1 (FYVE, RhoGEF and PH domain containing 1): PMID 24822389, 21411939, 23603471, 22766579, 22677051, 23889288
- GADD45G (growth arrest and DNA damage inducible gamma): PMID 22350558, 23745432, 20547405, 20547245, 20174789
- GCG (glucagon): PMID 20650591, 24843705, 21438928, 24731640, 20579184
- GPX1 (glutathione peroxidase 1): PMID 22237421, 23285705, 21888059, 23422930, 22315827, 21906533
- GTF2A1L (general transcription factor IIA subunit 1 like): PMID 23025895, 20702930, 21691833, 20471415, 22721963, 23500442
- HBB (hemoglobin subunit beta): PMID 21505006, 20919918, 25061623, 21715072, 24254929, 24612999
- HEBP1 (heme binding protein 1): PMID 21839166, 21539728, 21539728, 22483164, 22790776, 22790776
- HMOX1 (heme oxygenase 1): PMID 20378827, 22060896, 20186739, 20186739, 20664735, 20664735
- HSD11B1 (hydroxysteroid 11-beta dehydrogenase 1): PMID 21376553, 22777676, 23921483, 20163347, 22178028, 19896232
- ICAM1 (intercellular adhesion molecule 1): PMID 20973827, 23629852, 22647882, 20306473, 23089228, 23089228
- IL2 (interleukin 2): PMID 21889762, 21236549, 19920829, 24173176, 23078622, 22081404
- IL27 (interleukin 27): PMID 23811143, 24173176, 23078622, 23490420, 23490420, 23490420
- IL6 (interleukin 6): PMID 22614252, 23618972, 22180563, 24515387, 23494740, 23494740
- INS (insulin): PMID 22276423, 20237381, 21086001, 23902851, 23271681, 22783884
- INSR (insulin receptor): PMID 21488912, 21511451, 21472246, 21472246, 21935427
- IRS4 (insulin receptor substrate 4): PMID 21472246, 25071716, 24735788, 20306473, 20306473
- KIR2DS2 (killer cell immunoglobulin like receptor, two Ig domains and short cytoplasmic tail 2): PMID 21945134, 20132973, 24769842, 24769842, 23680234, 23680234
- KLRK1 (killer cell lectin like receptor K1): PMID 21240486, 20145206, 21304898, 24533050, 22271890, 24769842
- KRT6B (keratin 6B): PMID 22447496, 24857929, 23433838, 22459422, 21229606
- LDHA (lactate dehydrogenase A): PMID 22608436, 20566315, 20547405, 24171688, 20494564, 19895865
- MPO (myeloperoxidase): PMID 21448625, 22419548, 22119874, 20552296, 24955374, 22946192
- NDUFA5 (NADH:ubiquinone oxidoreductase subunit A5): PMID 20857088, 20859824, 20952126, 19165627, 22983604, 23527133
- NELFCD (negative elongation factor complex member C/D): PMID 20732381, 23932295, 24035598, 24465826, 23811143
- PGP (phosphoglycolate phosphatase): PMID 20456703, 21215748, 21685801, 22080200, 21236549
- REXO1L1P (REXO1 like 1, pseudogene): PMID 22237421, 21324377, 22419548, 21888059, 22315827, 20734612
- RHO (rhodopsin): PMID 22213133, 24621561, 23069009, 23242842, 23093062
- RNASEH2A (ribonuclease H2 subunit A): PMID 24837440, 21047991, 22272150, 23089228, 19864334
- ROS1 (ROS proto-oncogene 1, receptor tyrosine kinase): PMID 23712354, 22336735, 23142145, 24188101, 21787583, 24973075
- SLC7A1 (solute carrier family 7 member 1): PMID 20809274, 23142145, 22914913, 20478653, 22841055, 23532276
- SNRPB (small nuclear ribonucleoprotein polypeptides B and B1): PMID 23859988, 20451322, 23454387, 20231053, 22312805, 22521797
- SOD1 (superoxide dismutase 1): PMID 19915997, 23494520, 22885056, 22634551, 22784818, 22018866
- TNF (tumor necrosis factor): PMID 20508727, 21367979, 23494740, 24236770, 20619327, 23997019
- TP53 (tumor protein p53): PMID 24617565, 24530425, 21437922, 21147621, 21194611, 21194611
- TRAPPC9 (trafficking protein particle complex subunit 9): PMID 20138363, 24148454, 21592657, 21997468, 19565347, 24195610
- TXN (thioredoxin): PMID 23757027, 20664735, 24804965, 19895865, 19895865
